Gene set: pclo
Species: Homo sapiens
Database: Harmonizome dataset GeneRIF Biological Term Annotations
Description: piccolo presynaptic cytomatrix protein. The protein encoded by this gene is part of the presynaptic cytoskeletal matrix, which is involved in establishing active synaptic zones and in synaptic vesicle trafficking. Variations in this gene have been associated with bipolar disorder and major depressive disorder. Two transcript variants encoding different isoforms have been found for this gene. [provided by RefSeq, Nov 2011] (NCBI Entrez Gene Database, 27445)
Set type: biological term
Association: gene-biological term associations from literature-supported statements describing functions of genes
Measurement: association by literature curation

Genes (5):
PCLO, GRM7, DLX6, SLC6A4, CACNA1C
